sumoylated e2 ligase complex
Homo sapiens, Harmonizome dataset GO Cellular Component Annotations 2015

A protein complex consisting of a SUMO (small ubiquitin-related modifier) protein bound to a SUMO-conjugating E2 ligase. Sumoylation of the E2 ligase is an intermediate step required for the formation of covalent bonds between a SUMO protein and its ultimate protein target. SUMO is transferred to the E2 ligase by a SUMO-activating E1 enzyme. Sumoylation of the target protein is either facilitated directly by the sumoylated E2 ligase or aided by an optional E3 ligase. (Gene Ontology, GO_1990356)

Link: http://amigo.geneontology.org/amigo/term/GO:1990356
Set type: cellular component

Genes (1):
- UBE2I (ubiquitin conjugating enzyme E2 I)
